RAB22A
Homo sapiens, miEAA, NPInter mature

microRNAs (12):
hsa-miR-145-3p, hsa-miR-16-2-3p, hsa-miR-195-3p, hsa-miR-21-3p, hsa-miR-223-3p, hsa-miR-26a-2-3p, hsa-miR-26b-3p, hsa-miR-30b-3p, hsa-miR-338-3p, hsa-miR-498-5p, hsa-miR-548m, hsa-miR-548t-5p
